Organism: Mus musculus
Source: miEAA, GO Annotations indirect mature

microRNAs (49):
- mmu-miR-1187
- mmu-miR-1188-5p
- mmu-miR-1194
- mmu-miR-1198-5p
- mmu-miR-124-3p
- mmu-miR-1839-5p
- mmu-miR-199a-3p
- mmu-miR-199b-3p
- mmu-miR-24-3p
- mmu-miR-297a-5p
- mmu-miR-297b-3p
- mmu-miR-297b-5p
- mmu-miR-297c-5p
- mmu-miR-298-5p
- mmu-miR-3102-5p
- mmu-miR-3106-5p
- mmu-miR-3108-5p
- mmu-miR-323-5p
- mmu-miR-340-5p
- mmu-miR-3471
- mmu-miR-376c-3p
- mmu-miR-451a
- mmu-miR-466a-3p
- mmu-miR-466a-5p
- mmu-miR-466d-3p
- mmu-miR-466d-5p
- mmu-miR-466e-3p
- mmu-miR-466e-5p
- mmu-miR-466f
- mmu-miR-466f-5p
- mmu-miR-466i-5p
- mmu-miR-466k
- mmu-miR-466l-5p
- mmu-miR-466n-3p
- mmu-miR-466p-5p
- mmu-miR-466q
- mmu-miR-467g
- mmu-miR-493-3p
- mmu-miR-511-3p
- mmu-miR-546
- mmu-miR-590-3p
- mmu-miR-666-3p
- mmu-miR-669f-3p
- mmu-miR-669m-3p
- mmu-miR-709
- mmu-miR-713
- mmu-miR-7b-5p
- mmu-miR-876-5p
- mmu-miR-9-5p

microRNA set: ganglioside catabolic process (GO:0006689)
